Organism: Homo sapiens
Source: Harmonizome dataset PFOCR Pathway Figure Associations 2023
Set type: pathway

Genes (7):
- ENDOG (endonuclease G)
- GAPDH (glyceraldehyde-3-phosphate dehydrogenase)
- HTRA2 (HtrA serine peptidase 2)
- BID (BH3 interacting domain death agonist)
- FAS (Fas cell surface death receptor)
- APAF1 (apoptotic peptidase activating factor 1)
- BAX (BCL2 associated X, apoptosis regulator)

Gene list: PMC2268956__F3
The major pathways leading to apoptosis (Pathway Figure Optical Character Recognition, )
Study: PMC2268956
Link: https://pfocr.wikipathways.org/figures/PMC2268956__F3.html
